Myocardial Ischemia
Homo sapiens, miEAA, MNDR precursor

microRNAs (138):
hsa-let-7a-1, hsa-let-7a-2, hsa-let-7a-3, hsa-let-7f-1, hsa-let-7f-2, hsa-mir-1-1, hsa-mir-1-2, hsa-mir-101-1, hsa-mir-101-2, hsa-mir-103a-1, hsa-mir-103b-1, hsa-mir-103b-2, hsa-mir-105-1, hsa-mir-105-2, hsa-mir-1184-1, hsa-mir-1233-1, hsa-mir-1233-2, hsa-mir-124-1, hsa-mir-124-2, hsa-mir-124-3, hsa-mir-128-1, hsa-mir-128-2, hsa-mir-1285-1, hsa-mir-1285-2, hsa-mir-129-1,
hsa-mir-129-2, hsa-mir-1302-1, hsa-mir-1302-2, hsa-mir-1302-3, hsa-mir-1302-4, hsa-mir-1302-5, hsa-mir-1302-6, hsa-mir-1302-7, hsa-mir-1302-8, hsa-mir-133a-1, hsa-mir-133a-2, hsa-mir-135a-1, hsa-mir-135a-2, hsa-mir-138-1, hsa-mir-138-2, hsa-mir-151a, hsa-mir-153-1, hsa-mir-153-2, hsa-mir-16-1, hsa-mir-16-2, hsa-mir-181a-1, hsa-mir-181a-2, hsa-mir-181b-1, hsa-mir-181b-2, hsa-mir-194-1,
hsa-mir-194-2, hsa-mir-196a-1, hsa-mir-196a-2, hsa-mir-1972-1, hsa-mir-199a-1, hsa-mir-199a-2, hsa-mir-19b-1, hsa-mir-19b-2, hsa-mir-203a, hsa-mir-218-1, hsa-mir-218-2, hsa-mir-24-1, hsa-mir-24-2, hsa-mir-26a-1, hsa-mir-26a-2, hsa-mir-29b-1, hsa-mir-29b-2, hsa-mir-30c-1, hsa-mir-30c-2, hsa-mir-3130-1, hsa-mir-3130-2, hsa-mir-3179-1, hsa-mir-3179-2, hsa-mir-3179-3, hsa-mir-320b-1,
hsa-mir-320b-2, hsa-mir-320c-1, hsa-mir-320c-2, hsa-mir-320d-1, hsa-mir-320d-2, hsa-mir-329-1, hsa-mir-329-2, hsa-mir-371a, hsa-mir-376a-1, hsa-mir-376a-2, hsa-mir-378d-1, hsa-mir-378d-2, hsa-mir-450a-1, hsa-mir-450a-2, hsa-mir-451a, hsa-mir-486-1, hsa-mir-509-1, hsa-mir-509-2, hsa-mir-509-3, hsa-mir-512-1, hsa-mir-512-2, hsa-mir-513a-1, hsa-mir-513a-2, hsa-mir-514a-1, hsa-mir-514a-2,
hsa-mir-514a-3, hsa-mir-515-1, hsa-mir-515-2, hsa-mir-516a-1, hsa-mir-516a-2, hsa-mir-516b-1, hsa-mir-516b-2, hsa-mir-518a-1, hsa-mir-518a-2, hsa-mir-519a-1, hsa-mir-519a-2, hsa-mir-521-1, hsa-mir-521-2, hsa-mir-526a-1, hsa-mir-526a-2, hsa-mir-548a-1, hsa-mir-548a-2, hsa-mir-548a-3, hsa-mir-548d-1, hsa-mir-548d-2, hsa-mir-550a-1, hsa-mir-550a-2, hsa-mir-550a-3, hsa-mir-550b-1, hsa-mir-550b-2,
hsa-mir-663a, hsa-mir-664a, hsa-mir-7-1, hsa-mir-7-2, hsa-mir-7-3, hsa-mir-9-1, hsa-mir-9-2, hsa-mir-9-3, hsa-mir-92a-1, hsa-mir-92a-2, hsa-mir-941-1, hsa-mir-941-3, hsa-mir-941-4
